417 min post first-cleavage Ce
Caenorhabditis elegans, WormBase development annotations

The time period encompassing the 417th minute post first cleavage at 20 Centigrade with respect to Sulston's lineage tree.

Identifier: WBls:0000528
Parent terms: is a occurrent; is a C. elegans life stage occurring during comma embryo; part of comma embryo Ce

Genes expressed at this stage: WBPaper00040986 (56):
- alr-1 (Homeobox ARX homolog alr-1)
- ama-1 (DNA-directed RNA polymerase II subunit RPB1)
- attf-4 (AT hook-containing protein attf-4)
- C25D7.10 (TPT domain-containing protein)
- C50F7.5 (Basic proline-rich protein)
- cdc-5L (Cell division cycle 5-like protein)
- ceh-16 (Homeobox protein engrailed-like ceh-16)
- ceh-21 (Homeobox protein ceh-21)
- ceh-41 (Homeobox domain-containing protein)
- ceh-43 (Homeobox domain-containing protein;Homeobox protein ceh-43)
- ceh-6 (Homeobox protein ceh-6)
- cep-1 (Transcription factor cep-1)
- cnd-1 (Neurogenic differentiation factor 1)
- dhhc-10 (Palmitoyltransferase)
- die-1 (C2H2-type domain-containing protein)
- dsl-1 (Delta-like protein dsl-1)
- egl-27 (Egg-laying defective protein 27;GATA-type domain-containing protein)
- egl-5 (Homeobox protein egl-5)
- elt-1 (GATA-type domain-containing protein;Transcription factor elt-1)
- elt-6 (Transcription factor elt-6)
- eor-1 (C2H2-type domain-containing protein;Zinc finger protein)
- F21D5.9 (C2H2-type domain-containing protein)
- fkh-4 (Forkhead box protein fkh-4)
- gadr-1 (pseudo)
- ges-1 (Gut esterase 1)
- glp-1 (glp-1/Notch intracellular domain)
- lin-26 (Transcription factor lin-26)
- lin-39 (Homeobox protein lin-39)
- lsy-27 (Zinc finger protein lsy-27)
- mab-5 (Homeobox protein mab-5)
- madf-10 (MADF domain-containing protein)
- mnm-2 (Zinc finger protein mnm-2)
- moe-3 (CCCH-type zinc finger protein moe-3)
- myrf-2 (Myelin regulatory factor homolog 2, N-terminal)
- nfyb-1 (Nuclear transcription factor Y subunit nfyb-1)
- nhr-171 (Nuclear receptor domain-containing protein)
- nhr-23 (Nuclear hormone receptor family member nhr-23)
- nhr-25 (Nuclear hormone receptor family member nhr-25)
- nhr-49 (NR LBD domain-containing protein;Nuclear hormone receptor family member nhr-49)
- nhr-68 (NR LBD domain-containing protein;Nuclear hormone receptor family member nhr-68)
- nhr-69 (Nuclear hormone receptor family member nhr-69)
- pal-1 (Homeobox protein pal-1)
- pgp-3 (Multidrug resistance protein pgp-3)
- pha-4 (Defective pharyngeal development protein 4)
- R144.3 (C2H2-type domain-containing protein)
- rad-54.L2 (Helicase ARIP4;Helicase ATP-binding domain-containing protein)
- rbm-26 (C3H1-type domain-containing protein;RRM domain-containing protein)
- saeg-2 (Suppressor of activated egl-4 protein 2)
- sdz-28 (BTB domain-containing protein)
- sup-37 (C2H2-type domain-containing protein)
- swsn-7 (ARID domain-containing protein;SWI/SNF chromatin remodeling complex subunit swsn-7)
- tbx-8 (T-box transcription factor tbx-8)
- tps-2 (Alpha,alpha-trehalose-phosphate synthase;Trehalose-6-phosphate phosphatase C-terminal domain-containing protein)
- ttx-3 (LIM/homeobox protein ttx-3)
- unc-130 (Forkhead box protein unc-130)
- zip-8 (bZIP transcription factor 8)
